Organism: Homo sapiens
Source: Harmonizome dataset HMDB Metabolites of Enzymes
Set type: metabolite
Association: protein-metabolite associations by manual literature curation
Measurement: association by literature curation

Genes (77):
- ATP11C (ATPase phospholipid transporting 11C (ATP11C blood group))
- PEBP4 (phosphatidylethanolamine binding protein 4)
- SGMS2 (sphingomyelin synthase 2)
- LPCAT1 (lysophosphatidylcholine acyltransferase 1)
- ATP9A (ATPase phospholipid transporting 9A)
- PITPNM1 (phosphatidylinositol transfer protein membrane associated 1)
- ATP11B (ATPase phospholipid transporting 11B (putative))
- PLA2G4A (phospholipase A2 group IVA)
- SCGB1A1 (secretoglobin family 1A member 1)
- PLA2G2D (phospholipase A2 group IID)
- LRAT (lecithin retinol acyltransferase)
- SGMS1 (sphingomyelin synthase 1)
- PCTP (phosphatidylcholine transfer protein)
- PLA2G4F (phospholipase A2 group IVF)
- LPCAT3 (lysophosphatidylcholine acyltransferase 3)
- PLSCR2 (phospholipid scramblase 2)
- PCYT1A (phosphate cytidylyltransferase 1A, choline)
- PLD6 (phospholipase D family member 6)
- PITPNM3 (PITPNM family member 3)
- ATP8B3 (ATPase phospholipid transporting 8B3)
- PLA2G5 (phospholipase A2 group V)
- PLA2G3 (phospholipase A2 group III)
- PLCD3 (phospholipase C delta 3)
- ATP8B2 (ATPase phospholipid transporting 8B2)
- LYPLA1 (lysophospholipase 1)
- CHPT1 (choline phosphotransferase 1)
- PLD1 (phospholipase D1)
- PLSCR5 (phospholipid scramblase family member 5)
- ATP8B1 (ATPase phospholipid transporting 8B1)
- PLTP (phospholipid transfer protein)
- LPCAT2 (lysophosphatidylcholine acyltransferase 2)
- PLA2G4C (phospholipase A2 group IVC)
- PLA2G2A (phospholipase A2 group IIA)
- CHKA (choline kinase alpha)
- LYPLA2 (lysophospholipase 2)
- CEPT1 (choline/ethanolamine phosphotransferase 1)
- PNPLA6 (patatin like domain 6, lysophospholipase)
- PLB1 (phospholipase B1)
- PITPNA (phosphatidylinositol transfer protein alpha)
- PITPNB (phosphatidylinositol transfer protein beta)
- PLSCR1 (phospholipid scramblase 1)
- ATP11A (ATPase phospholipid transporting 11A)
- PLA2G15 (phospholipase A2 group XV)
- MOGAT2 (monoacylglycerol O-acyltransferase 2)
- APOA5 (apolipoprotein A5)
- PLD4 (phospholipase D family member 4)
- PCYT1B (phosphate cytidylyltransferase 1B, choline)
- BDH1 (3-hydroxybutyrate dehydrogenase 1)
- PLD2 (phospholipase D2)
- PLA2G12B (phospholipase A2 group XIIB)
- PEBP1 (phosphatidylethanolamine binding protein 1)
- PLA2G10 (phospholipase A2 group X)
- PITPNM2 (phosphatidylinositol transfer protein membrane associated 2)
- PLA2G2E (phospholipase A2 group IIE)
- PLA2G4E (phospholipase A2 group IVE)
- PLA2G4B (phospholipase A2 group IVB)
- PLA2G2C (phospholipase A2 group IIC)
- PLSCR3 (phospholipid scramblase 3)
- PLA2G1B (phospholipase A2 group IB)
- PLA2G12A (phospholipase A2 group XIIA)
- PLSCR4 (phospholipid scramblase 4)
- ABCB4 (ATP binding cassette subfamily B member 4)
- ATP8A2 (ATPase phospholipid transporting 8A2)
- ARFGAP1 (ARF GTPase activating protein 1)
- ATP8A1 (ATPase phospholipid transporting 8A1)
- PLD3 (phospholipase D family member 3)
- ATP10A (ATPase phospholipid transporting 10A (putative))
- ATP10D (ATPase phospholipid transporting 10D (putative))
- PLA2G2F (phospholipase A2 group IIF)
- PLA2G6 (phospholipase A2 group VI)
- LCAT (lecithin-cholesterol acyltransferase)
- CLC (Charcot-Leyden crystal galectin)
- PTDSS1 (phosphatidylserine synthase 1)
- PLA2G4D (phospholipase A2 group IVD)
- PEMT (phosphatidylethanolamine N-methyltransferase)
- ATP10B (ATPase phospholipid transporting 10B (putative))
- ATP8B4 (ATPase phospholipid transporting 8B4 (putative))

Gene set: PC(16:1(9Z)/22:1(13Z))
Link: http://www.hmdb.ca/metabolites/HMDB08019
